# cervix uteri

Organism: Mus musculus
Source: Alliance of Genome Resources curated wild-type expression
Aspect: anatomical structure

Genes expressed here (461):
- Abcb1a: (TS28, RT-PCR)
- Abcg1: (TS28, RT-PCR)
- Abi1: (TS28, RT-PCR)
- Ace (angiotensin I converting enzyme): (TS28, RT-PCR)
- Ache: (TS28, RT-PCR)
- Acta1: (TS28, RT-PCR)
- Ada: (TS28, RT-PCR)
- Adamts4: (TS28, knock-in reporter)
- Adamts5: (TS28, knock-in reporter)
- Adcy4: (TS28, RT-PCR)
- Adcy5: (TS28, RT-PCR)
- Adgre5 (adhesion G protein-coupled receptor E5): (TS28, knock-in reporter)
- Adipor2: (TS28, knock-in reporter)
- Adk: (TS28, RT-PCR)
- Adora2a: (TS28, RT-PCR)
- Adora2b (adenosine A2b receptor): (TS28, RT-PCR)
- Ager: (TS28, RT-PCR)
- Ak2: (TS28, RT-PCR)
- Akt1: (TS28, RT-PCR)
- Alas2: (TS28, RT-PCR)
- Amhr2: (TS27, knock-in reporter) PMID:18213646; (TS28, knock-in reporter) PMID:18213646
- Anxa5: (TS28, RT-PCR)
- Anxa8: (TS28, RT-PCR) PMID:15733672
- Apc: (TS28, RT-PCR)
- Apoe: (TS28, RT-PCR)
- Arg1: (TS28, RT-PCR)
- Atf3: (TS28, RT-PCR)
- Atp6v0d1: (TS28, RT-PCR)
- Aurkb: (TS28, RT-PCR)
- Axl: (TS28, knock-in reporter)
- Bad: (TS28, RT-PCR)
- Bag1: (TS28, RT-PCR)
- Bak1: (TS28, RT-PCR)
- Bax: (TS28, RT-PCR)
- Bcar1: (TS28, RT-PCR)
- Bcl2: (TS28, RT-PCR)
- Bcl2l1: (TS28, RT-PCR)
- Bcl2l2: (TS28, RT-PCR)
- Bid: (TS28, RT-PCR)
- Blnk (B cell linker): (TS28, RT-PCR) PMID:15733672
- Bmp6: (TS28, RNA in situ) PMID:2481605
- Bmp8a: (TS28, RT-PCR)
- Braf: (TS28, RT-PCR)
- Brca1: (TS28, RT-PCR)
- Brca2: (TS28, RT-PCR)
- Cacna1c: (TS28, knock-in reporter)
- Cacnb3: (TS28, RT-PCR)
- Calb1: (TS28, RT-PCR)
- Camk2b: (TS28, RT-PCR)
- Camk4 (calcium/calmodulin-dependent protein kinase IV): (TS28, RT-PCR)
- Capn5: (TS28, knock-in reporter)
- Casp12: (TS28, knock-in reporter)
- Casp2: (TS28, RT-PCR)
- Cck: (TS28, RT-PCR)
- Ccl9: (TS28, RT-PCR)
- Ccna2: (TS28, RT-PCR)
- Ccnb1: (TS28, RT-PCR)
- Ccnd1: (TS28, RT-PCR)
- Ccnd2: (TS28, RT-PCR)
- Ccndbp1: (TS28, RT-PCR)
- Ccng1: (TS28, RT-PCR)
- Ccr2: (TS28, RT-PCR)
- Ccr5: (TS28, RT-PCR)
- Cd14: (TS28, RT-PCR)
- Cd2: (TS28, RT-PCR)
- Cd22: (TS28, RT-PCR)
- Cd247: (TS28, RT-PCR)
- Cd38: (TS28, RT-PCR)
- Cd4: (TS28, RT-PCR)
- Cd40: (TS28, RT-PCR)
- Cd44: (TS28, RT-PCR)
- Cd47: (TS28, RT-PCR)
- Cd53 (CD53 antigen): (TS28, RT-PCR)
- Cd55: (TS28, RT-PCR)
- Cd7: (TS28, RT-PCR)
- Cd79b: (TS28, RT-PCR)
- Cd8a: (TS28, RT-PCR)
- Cd8b1: (TS28, RT-PCR)
- Cdc42 (cell division cycle 42): (TS28, RT-PCR)
- Cdh1: (TS28, RT-PCR)
- Cdk5: (TS28, RT-PCR)
- Cdx2: (TS28, RT-PCR)
- Cebpz: (TS28, RT-PCR)
- Cep250: (TS28, RT-PCR)
- Cfi: (TS28, RT-PCR)
- Cftr: (TS28, RT-PCR)
- Chuk: (TS28, RT-PCR)
- Cidec: (TS28, RT-PCR)
- Clgn: (TS28, RT-PCR)
- Cnbp: (TS28, RT-PCR)
- Cnr1 (cannabinoid receptor 1): (TS28, RT-PCR)
- Col3a1: (TS28, RT-PCR) PMID:15733672
- Col4a1: (TS28, RT-PCR)
- Cox4i1: (TS28, RT-PCR)
- Cp: (TS28, RT-PCR)
- Cr1l: (TS28, RT-PCR)
- Crip1 (cysteine-rich protein 1): (TS28, RT-PCR)
- Csnk2a1: (TS28, RT-PCR)
- Ctcf: (TS28, RT-PCR)
- Ctnnb1: (TS28, RT-PCR)
- Cxcl12 (C-X-C motif chemokine ligand 12): (TS28, RT-PCR)
- Cybb: (TS28, RT-PCR)
- Cyp7b1: (TS28, RT-PCR)
- Dad1: (TS28, RT-PCR)
- Dag1: (TS28, RT-PCR)
- Ddx3x: (TS28, RT-PCR)
- Dgcr2 (DiGeorge syndrome critical region gene 2): (TS28, RT-PCR)
- Dhh: (TS28, RT-PCR)
- Dnajc2: (TS28, RT-PCR)
- Dnajc3: (TS28, RT-PCR)
- Drd1: (TS28, RT-PCR)
- Drd2: (TS28, RT-PCR)
- Drd3: (TS28, RT-PCR)
- Drd4 (dopamine receptor D4): (TS28, RT-PCR)
- Drd5: (TS28, RT-PCR)
- Drp2: (TS28, RT-PCR)
- Dsc2: (TS28, RT-PCR)
- Dvl2 (dishevelled segment polarity protein 2): (TS28, RT-PCR)
- Dvl3: (TS28, RT-PCR)
- Edn1: (TS28, RT-PCR)
- Eef1a1: (TS28, RT-PCR)
- Eef1a2: (TS28, RT-PCR)
- Efemp2: (TS28, knock-in reporter)
- Efs: (TS28, RT-PCR)
- Egf (epidermal growth factor): (TS28, RT-PCR)
- Ei24: (TS28, RT-PCR)
- En2: (TS28, RT-PCR)
- Eno2: (TS28, RT-PCR)
- Enpp2: (TS28, RT-PCR) PMID:15733672
- Ephb4: (TS28, RT-PCR)
- Erbb2: (TS28, RT-PCR)
- Erbb3: (TS28, RT-PCR)
- Esr1: (TS28, RT-PCR)
- Esrra: (TS28, knock-in reporter)
- Esrrg: (TS28, knock-in reporter)
- Ezh2: (TS28, RT-PCR)
- Ezr (ezrin): (TS28, RT-PCR)
- F7: (TS28, RT-PCR)
- F8: (TS28, RT-PCR)
- Fabp3: (TS28, RT-PCR)
- Fabp4: (TS28, RT-PCR) PMID:15733672
- Fadd: (TS28, RT-PCR)
- Faf1: (TS28, RT-PCR)
- Fas: (TS28, RT-PCR)
- Fasl: (TS28, RT-PCR)
- Fbn1: (TS28, RT-PCR) PMID:15733672
- Fbp2 (fructose bisphosphatase 2): (TS28, RT-PCR)
- Fgd1: (TS28, RT-PCR)
- Fgfr1: (TS28, RT-PCR)
- Fhl1: (TS28, RT-PCR) PMID:15733672
- Fkbp5: (TS28, RT-PCR)
- Flot2: (TS28, RT-PCR)
- Flt1: (TS28, RT-PCR)
- Fnta: (TS28, RT-PCR)
- Fos: (TS28, RT-PCR)
- Fpgs: (TS28, RT-PCR)
- Frk: (TS28, RT-PCR)
- Fstl1: (TS28, RT-PCR) PMID:15733672
- Fzd10: (TS28, knock-in reporter)
- Fzd8: (TS28, knock-in reporter)
- Gad1: (TS28, RT-PCR)
- Gad2: (TS28, RT-PCR)
- Gal: (TS28, RT-PCR)
- Gas1: (TS28, RT-PCR)
- Gas2: (TS28, RT-PCR) PMID:15733672
- Gcdh: (TS28, RT-PCR)
- Gck (glucokinase): (TS28, RT-PCR)
- Gcsam: (TS28, RT-PCR)
- Gdnf: (TS28, RT-PCR)
- Ghr: (TS28, RT-PCR)
- Ghrh: (TS28, RT-PCR)
- Gjb3 (gap junction protein, beta 3): (TS28, RT-PCR) PMID:15733672
- Gla: (TS28, RT-PCR)
- Glrp1: (TS28, RT-PCR)
- Gnb1: (TS28, RT-PCR)
- Gpr19: (TS28, RT-PCR)
- Gpr65: (TS28, RT-PCR)
- Gpr83: (TS28, RT-PCR)
- Grb2 (growth factor receptor bound protein 2): (TS28, RT-PCR)
- Gria1: (TS28, RT-PCR)
- Gria2: (TS28, RT-PCR)
- Grid1: (TS28, RT-PCR)
- Grik5: (TS28, knock-in reporter)
- Grk5: (TS28, knock-in reporter)
- Grm7: (TS28, knock-in reporter)
- Gsdme: (TS28, RT-PCR)
- Gstt2: (TS28, RT-PCR)
- Gsx1: (TS28, RT-PCR)
- H2-D1: (TS28, RT-PCR)
- H2-DMa: (TS28, RT-PCR)
- H2-DMb1: (TS28, RT-PCR)
- Hadh: (TS28, RT-PCR)
- Hars1: (TS28, RT-PCR)
- Hccs: (TS28, RT-PCR)
- Hgf: (TS28, RT-PCR)
- Hoxa10: (TS28, RT-PCR)
- Hoxa13: (TS28, RT-PCR) PMID:15733672; (TS28, RT-PCR)
- Hoxa7: (TS28, RT-PCR)
- Hoxb5: (TS28, RT-PCR)
- Hoxb6: (TS28, RT-PCR)
- Hoxb9: (TS28, RT-PCR)
- Hoxc10: (TS28, RT-PCR)
- Hoxc6: (TS28, RT-PCR)
- Hoxc8: (TS28, RT-PCR)
- Hoxc9: (TS28, RT-PCR)
- Hoxd3 (homeobox D3): (TS28, RT-PCR)
- Hoxd9: (TS28, RT-PCR)
- Hspa1l: (TS28, RT-PCR)
- Hspa4l: (TS28, RT-PCR)
- Hspa5 (heat shock protein family A (Hsp70) member 5): (TS28, RT-PCR)
- Hspb1: (TS28, RT-PCR)
- Hspg2: (TS28, immunohistochemistry) PMID:9337134; (TS28, RT-PCR)
- Hsph1: (TS28, RT-PCR)
- Htr1a: (TS28, RT-PCR)
- Htr1d: (TS28, RT-PCR)
- Htr2b: (TS28, RT-PCR)
- Htr3a: (TS28, RT-PCR)
- Htr5a: (TS28, RT-PCR)
- Htr7: (TS28, RT-PCR)
- Id1: (TS28, RT-PCR)
- Idh2: (TS28, RT-PCR)
- Ifit1: (TS28, RT-PCR) PMID:15733672
- Igf1r: (TS28, RT-PCR)
- Igf2r: (TS28, RT-PCR)
- Igfbp4 (insulin-like growth factor binding protein 4): (TS28, RT-PCR) PMID:15733672
- Igfbp7: (TS28, RT-PCR)
- Igh-V7183: (TS28, RT-PCR)
- Igkc: (TS28, RT-PCR)
- Il2rg: (TS28, RT-PCR)
- Ilk: (TS28, RT-PCR)
- Irf9: (TS28, RT-PCR)
- Irgm1: (TS28, RT-PCR)
- Irs1: (TS28, RT-PCR)
- Itga2: (TS28, RT-PCR)
- Itga3: (TS28, RT-PCR)
- Itga4: (TS28, RT-PCR)
- Itga5: (TS28, RT-PCR)
- Itga6: (TS28, RT-PCR)
- Itga7: (TS28, RT-PCR)
- Itgb1: (TS28, RT-PCR)
- Itgb2: (TS28, RT-PCR)
- Itgb4: (TS28, RT-PCR)
- Itgb5: (TS28, RT-PCR)
- Jak1: (TS28, RT-PCR)
- Jak2: (TS28, RT-PCR)
- Jak3: (TS28, RT-PCR)
- Jun: (TS28, RT-PCR)
- Jund: (TS28, RT-PCR)
- Jup: (TS28, RT-PCR)
- Kap: (TS28, RT-PCR)
- Kcnab2: (TS28, RT-PCR)
- Kcnh1: (TS28, RT-PCR)
- Kcnj2: (TS28, RT-PCR)
- Kcnma1: (TS28, RT-PCR)
- Klf3: (TS28, RT-PCR)
- Kpna1: (TS28, RT-PCR)
- Kpna2: (TS28, RT-PCR)
- Kras: (TS28, RT-PCR)
- Lalba: (TS28, RT-PCR)
- Lamb3: (TS28, RT-PCR); (TS28, RT-PCR) PMID:15733672
- Laptm4a (lysosomal-associated protein transmembrane 4A): (TS28, RT-PCR)
- Laptm5: (TS28, RT-PCR)
- Lats2: (TS28, knock-in reporter)
- Lep: (TS28, RT-PCR)
- Lepr: (TS28, RT-PCR)
- Lgals3bp: (TS28, RT-PCR)
- Limk1: (TS28, RT-PCR)
- Lmbr1l: (TS28, knock-in reporter)
- Lmnb1: (TS28, RT-PCR)
- Lpar1: (TS28, RT-PCR)
- Ltbr: (TS28, RT-PCR)
- Lyn: (TS28, RT-PCR)
- Mag: (TS28, RT-PCR)
- Map2k6: (TS28, RT-PCR)
- Map3k1: (TS28, RT-PCR)
- Map4k2: (TS28, RT-PCR)
- Mapk1: (TS28, RT-PCR)
- Mapk3: (TS28, RT-PCR)
- Mapkapk2: (TS28, knock-in reporter)
- Mapre1: (TS28, RT-PCR)
- Mcl1: (TS28, RT-PCR)
- Mcm7: (TS28, RT-PCR)
- Mdm2: (TS28, RT-PCR)
- Mea1: (TS28, RT-PCR)
- Mitf: (TS28, RT-PCR)
- Mmp16 (matrix metallopeptidase 16): (TS28, knock-in reporter)
- Mmp17 (matrix metallopeptidase 17): (TS28, knock-in reporter)
- Mmp7: (TS28, RT-PCR)
- Mnat1: (TS28, RT-PCR)
- Mns1: (TS28, RT-PCR)
- mt-Nd3: (TS28, RT-PCR)
- Mtcp1: (TS28, RT-PCR)
- Mtmr1: (TS28, knock-in reporter)
- Mtmr2 (myotubularin related protein 2): (TS28, knock-in reporter)
- Myh11: (TS28, RT-PCR)
- Myl4: (TS28, RT-PCR)
- Myl6: (TS28, RT-PCR)
- Nefh: (TS28, RT-PCR)
- Nefl: (TS28, RT-PCR)
- Nf1: (TS28, RT-PCR)
- Ngef: (TS28, RT-PCR) PMID:15733672
- Ngf: (TS28, RT-PCR)
- Nid1: (TS28, RT-PCR)
- Nos2: (TS28, RT-PCR)
- Nos3: (TS28, RT-PCR)
- Notch1: (TS28, RT-PCR)
- Notch2: (TS28, RT-PCR)
- Notch3: (TS28, RT-PCR)
- Notch4: (TS28, RT-PCR)
- Nr2c2: (TS28, RT-PCR)
- Nt5e: (TS28, RT-PCR)
- Ntan1: (TS28, RT-PCR)
- Oaz1: (TS28, RT-PCR)
- Ocln: (TS28, RT-PCR)
- P2ry1: (TS28, RT-PCR)
- Pafah1b2: (TS28, RT-PCR)
- Pafah1b3: (TS28, RT-PCR)
- Pde1c: (TS28, RT-PCR)
- Pdgfa: (TS28, RT-PCR)
- Pdia3: (TS28, RT-PCR)
- Pdx1: (TS28, RT-PCR)
- Penk: (TS28, RT-PCR)
- Pepd: (TS28, RT-PCR)
- Pla2g2c: (TS28, RT-PCR)
- Plcg1: (TS28, RT-PCR)
- Pml: (TS28, RT-PCR)
- Pnoc: (TS28, RT-PCR)
- Pon2: (TS28, RT-PCR)
- Pon3 (paraoxonase 3): (TS28, RT-PCR)
- Pou2af1: (TS28, RT-PCR)
- Ppm1f: (TS28, knock-in reporter)
- Ppm1g: (TS28, knock-in reporter); (TS28, RT-PCR)
- Ppox: (TS28, RT-PCR)
- Prap1: (TS28, RT-PCR)
- Prdx2: (TS28, RT-PCR)
- Prdx3: (TS28, RT-PCR)
- Prkaca: (TS28, RT-PCR)
- Prkacb (protein kinase, cAMP dependent, catalytic, beta): (TS28, RT-PCR)
- Prkar1b: (TS28, RT-PCR)
- Prkar2a: (TS28, RT-PCR)
- Prkca: (TS28, RT-PCR)
- Prkcd: (TS28, RT-PCR)
- Prkcg (protein kinase C, gamma): (TS28, RT-PCR)
- Prkch: (TS28, RT-PCR)
- Prkcq: (TS28, RT-PCR)
- Prkcz: (TS28, RT-PCR)
- Prkd1: (TS28, RT-PCR)
- Prlr (prolactin receptor): (TS28, RT-PCR)
- Prss12: (TS28, knock-in reporter)
- Psap: (TS28, RT-PCR)
- Psen1: (TS28, RT-PCR)
- Psmc1: (TS28, RT-PCR)
- Ptch2: (TS28, knock-in reporter)
- Ptger1: (TS28, RT-PCR)
- Ptger2: (TS28, RT-PCR)
- Ptger3: (TS28, RT-PCR)
- Ptgir: (TS28, RT-PCR)
- Ptk2 (PTK2 protein tyrosine kinase 2): (TS28, RT-PCR)
- Ptn: (TS28, RT-PCR)
- Ptpn11: (TS28, RT-PCR)
- Ptpn18: (TS28, RT-PCR)
- Ptpro (protein tyrosine phosphatase receptor type O): (TS28, knock-in reporter)
- Pvalb: (TS28, RT-PCR)
- Rad21: (TS28, RT-PCR)
- Rara: (TS28, RT-PCR)
- Rarg: (TS28, RT-PCR)
- Ret: (TS28, RT-PCR)
- Rgl2: (TS28, RT-PCR)
- Rgs4: (TS28, knock-in reporter)
- Rhod: (TS28, RT-PCR)
- Rida: (TS28, RT-PCR)
- Rnase1: (TS28, RT-PCR)
- Rora: (TS28, RT-PCR)
- Rps29: (TS28, RT-PCR)
- Rps4x: (TS28, RT-PCR)
- Rpsa: (TS28, RT-PCR)
- Rras: (TS28, RT-PCR)
- Rtkn: (TS28, RT-PCR)
- Ryk: (TS28, RT-PCR)
- Scg3: (TS28, RT-PCR)
- Sdf4: (TS28, RT-PCR)
- Sem1: (TS28, RT-PCR)
- Sema5a: (TS28, knock-in reporter)
- Sema6c: (TS28, knock-in reporter)
- Serpinb5: (TS28, RT-PCR)
- Shc3: (TS28, RT-PCR)
- Slc11a1: (TS28, RT-PCR)
- Slc18a1: (TS28, knock-in reporter)
- Slc1a1: (TS28, RT-PCR)
- Slc1a2: (TS28, RT-PCR)
- Slc22a6: (TS28, RT-PCR)
- Slc23a3: (TS28, RT-PCR)
- Slc26a2 (solute carrier family 26 (sulfate transporter), member 2): (TS28, RT-PCR)
- Slc2a1: (TS28, RT-PCR)
- Slc2a4: (TS28, RT-PCR)
- Slc40a1: (TS28, knock-in reporter)
- Slc6a12: (TS28, RT-PCR)
- Slc6a13: (TS28, RT-PCR)
- Slc6a9 (solute carrier family 6 (neurotransmitter transporter, glycine), member 9): (TS28, RT-PCR)
- Smc2: (TS28, RT-PCR)
- Sox1: (TS28, RT-PCR)
- Sox14 (SRY (sex determining region Y)-box 14): (TS28, RT-PCR)
- Sox15: (TS28, RT-PCR)
- Sox2: (TS28, RT-PCR)
- Sox4: (TS28, RT-PCR)
- Sox7: (TS28, RT-PCR)
- Sox8: (TS28, RT-PCR)
- Sox9 (SRY (sex determining region Y)-box 9): (TS28, RT-PCR)
- Sqle: (TS28, RT-PCR)
- Sqstm1: (TS28, RT-PCR)
- Src: (TS28, RT-PCR)
- Sstr1: (TS28, RT-PCR)
- Stat1: (TS28, RT-PCR)
- Stat3: (TS28, RT-PCR)
- Stat5a: (TS28, RT-PCR)
- Stat5b: (TS28, RT-PCR)
- Tac2: (TS28, RT-PCR)
- Tank: (TS28, RT-PCR)
- Tbxa2r: (TS28, RT-PCR)
- Tfb2m: (TS28, RT-PCR)
- Tgfa: (TS28, RT-PCR)
- Tgfbr1: (TS28, knock-in reporter)
- Tgtp1: (TS28, RT-PCR) PMID:15733672
- Tjp1: (TS28, RT-PCR)
- Tkt: (TS28, RT-PCR)
- Tmem45a: (TS28, RT-PCR) PMID:15733672
- Tmpo: (TS28, RT-PCR)
- Tnf: (TS28, RT-PCR)
- Tpsab1: (TS28, RT-PCR)
- Trac: (TS28, RT-PCR)
- Trbv14: (TS28, RT-PCR)
- Trp53: (TS28, RT-PCR)
- Trp63: (TS28, RT-PCR) PMID:15922574
- Tsg101: (TS28, RT-PCR)
- Tubb2a: (TS28, RT-PCR)
- Tubb4a: (TS28, RT-PCR)
- Tubb5: (TS28, RT-PCR)
- Ube2h: (TS28, RT-PCR)
- Uchl1: (TS28, knock-in reporter)
- Usp10: (TS28, RT-PCR)
- Utrn: (TS28, RT-PCR)
- Vcl: (TS28, RT-PCR)
- Vegfa: (TS28, RT-PCR)
- Vegfb: (TS28, RT-PCR)
- Vil1: (TS28, RT-PCR)
- Vip: (TS28, RT-PCR)
- Vps35: (TS28, RT-PCR)
- Wnt11: (TS28, RT-PCR)
- Wnt3: (TS28, RT-PCR)
- Wnt3a: (TS28, RT-PCR)
- Wnt5a: (TS28, RT-PCR)
- Wnt5b: (TS28, RT-PCR)
- Wnt7a: (TS28, RT-PCR)
- Xiap: (TS28, RT-PCR)
- Xrcc1: (TS28, RT-PCR)
- Ywhah: (TS28, RT-PCR)
- Ywhaq: (TS28, RT-PCR)
- Ywhaz: (TS28, RT-PCR)
- Zfp354a: (TS28, RT-PCR)
- Zfp36 (zinc finger protein 36): (TS28, RT-PCR)
- Zfp36l1: (TS28, RT-PCR)

Further genes annotated to more specific terms (8):
Atp6v0a4, Atp6v1f, Brd2, Celsr2, Gabrp, Muc5b, Ppard, Tmprss13

Identifier: EMAPA:29927
Parent terms: part of uterus
Child terms with annotated genes: epithelial layer of cervix uteri (20); muscle layer of cervix uteri (1)
